Organism: Homo sapiens
Source: ChEA3 tissue library, endocrine glands
Content: genes co-expressed with the factor in samples of this tissue

Co-expressed genes (300):
CCM2, CDK2AP2, ENKD1, EPHA10, PDIA5, PIWIL3, ISG15, AGBL2, TUBG2, ARRDC1, FLAD1, SYN3, EXOC3L2, CYP2B7P, GPATCH1, RPL8P2, SERPINI2, ANPEP, RNF223, RP11-23J18.1, CAMTA2, CFL1P2, SLC25A38, RP11-314N13.10, CCL23,
ZDHHC8BP, PPP5C, ENKUR, SERTAD3, ORM2, ZNF385C, RBP5, GXYLT1P2, RP11-815J4.5, XTBD1P1, RP11-232D9.2, ENTR1P2, FBXW4P1, AC073464.4, ODCP, NELL1, UGT3A1, XTBD1, IFT43, NOSIP, RASSF1, HOXB8, CSNK1A1L, CCT6P2, AL356289.1,
EEF1GP8, WDR54, HIGD1AP1, AC005019.2, ZNF710, METTL26, CTD-3105H18.18, CLXN, PRMT2IP, CNOT7P1, TMEM88, PPM1F, HNRNPA1P17, AP002381.2, RP4-635E18.9, BCL2L15, TLCD4-RWDD3, NPHP1, FAM9B, BGN, CLEC18A, CDC42EP1, CTD-2086L14.1, BNIP3P37, USP4,
RP11-313J2.1, UBE2L6, ZNF391, ACTG1P11, ACTG1P2, CHMP2A, MRPL49, LDB1, ZNF428, TSEN54, ABHD14A, KLK2, PLA2G2C, KRABD4, BRD7P2, RWDD3, ZNF579, MCUB, RPIA, XRCC1, CAPN13, ETV2, AL353662.1, ZSCAN10, STX18,
VPS4A, RPL23AP43, VENTXP4, RNF170, RAB4B, CCS, IMP4, ZCCHC17, VAMP5, ZNF257, RP5-859M6.1, LRRC32, TOX3, GRM7, RP11-705C15.2, RPL13P12, SLC10A3, ZNF593, ENTR1, GRK7, LMX1B, GAPDHP71, HMGB1P39, KNG1, ODAD1,
ERAL1, CDC42EP5, FBL, ZIK1P1, POLR2I, GALNT13, TMEM185A, CH17-60O17.11, IGHVII-44-2D, CUL1, LIAS, IAPP, CTB-50L17.10, FAM74A4, AC013474.4, LAX1, TMIGD2, AC009245.3, RP11-96L14.7, INAFM1, STK32C, PDRG1, SF3B5, TECPR1, RP11-465B22.3,
NIPA2, FBRSL1, MTCO3P13, ZNF774, CASKIN2, FAM180B, RPL35P5, BCAP29, KBTBD3, C5, MYL10, RP11-1012A1.4, MRPL14, ARL2, VTI1B, SIX5, TDRD1, FAM13C, ATOX1, DZIP1, ESR2, SLC25A5P1, MANSC1, RNF181, RP11-244E17.1,
TP53I13, AURKAIP1, C2CD2L, FRG2C, INPP5K, TRPV3, CIRSR, ANKRD45, CYBC1, FAM174C, PCCB, TMEM115, HLA-J, OPRK1, SBSPON, CPSF4, AHSA1, TMEM223, CFHR1, COX4I1, NUP54, TCP11L1, LRRC37A6P, ITIH1, RAB3A,
TRIM34, WASH3P, EEF1A1P4, SIGLEC1, AC004980.9, PLRG1, RP11-339A7.1, GIMAP7, MPV17L2, AC019050.1, GSTA9P, RPL23AP82, TSPAN17, SLC12A3, RP11-215A21.2, RMND5B, BRD7, PSMD10, HCFC1R1, XKR5, NUDT16L1, TADA3, ACVR2A, SUCLA2, TMPRSS3,
CXXC4, RP11-3K16.1, TRAPPC12, TRPM8, IL17RC, EVA1A, PNPLA3, B9D2, FGF22, ANKRD65, SH2D6, FCSK, FSD1, HNRNPA1P6, TAGLN, ZNF681, DCAF4L1, MTX1, APOBEC3A, EXO5, SEC11C, ZNF7, MCTS1, RP11-472B18.1, SUPT5H,
FKBP2, LDHC, ARF5, SBNO2, EPN2, PHYHD1, ACVRL1, MRPL24, FAXC, MAPK3, LRRC37A16P, TTPA, PTRH1, HNRNPA1P40, DUXAP7, NPIPA7, CCDC102A, RP11-80H18.3, GADD45G, DIMT1, CCDC24, TCTA, GSTA3, NVL, ARHGAP17,
MOV10L1, DACT1, MAML1, TUBBP1, DNAJC4, SPRYD4, RP11-2C24.9, KRTCAP2, KCNK10, TNFSF12, DNAJC19, ZNF90P1, MICOS13, PITPNA, DMRTC1B, VWA1, ZMAT5, B9D1, TBC1D10B, AC073065.3, INSL6, HSP90AB7P, KCTD19, TMEM8B, CMKLR2

Transcription factor: ZNF358 (zinc finger protein 358)
